Organism: Saccharomyces cerevisiae S288C
Source: Gene Ontology annotations
Aspect: biological process
Evidence codes: IBA biological aspect of ancestor; IMP mutant phenotype

Genes annotated directly (2):
- NUC1 (ribonuclease): involved in, IMP PMID:22727375; IBA
- YBL055C (3'-5'-exodeoxyribonuclease): involved in, IMP PMID:15657035

GO term: apoptotic DNA fragmentation
The cleavage of DNA during apoptosis, which usually occurs in two stages: cleavage into fragments of about 50 kbp followed by cleavage between nucleosomes to yield 200 bp fragments.
Identifier: GO:0006309
Synonyms: DNA catabolic process during apoptosis; DNA catabolism during apoptosis; DNA fragmentation involved in apoptotic nuclear change; endonucleolytic DNA catabolic process involved in apoptosis
Parent terms: is a DNA catabolic process; part of apoptotic nuclear changes
